amino acid transport
Danio rerio, Gene Ontology annotations

The directed movement of amino acids, organic acids containing one or more amino substituents, into, out of or within a cell, or between cells, by means of some agent such as a transporter or pore.

Identifier: GO:0006865
Parent terms: is a transport
Child terms with annotated genes: amino acid transmembrane transport (54); acidic amino acid transport (18); basic amino acid transport (10); neutral amino acid transport (27); L-amino acid transport (48); gamma-aminobutyric acid transport (11); ornithine transport (4); tryptophan transport (1); D-amino acid transport (2); amino acid import (1)
Aspect: biological process
Evidence codes: IBA biological aspect of ancestor; IEA electronic annotation; ISS sequence or structural similarity

Genes annotated directly (3):
- slc38a2 (solute carrier family 38 member 2): involved in, ISS
- slc7a3a (solute carrier family 7 member 3a): involved in, IEA; IBA
- slc7a3b (solute carrier family 7 member 3b): involved in, IEA; IBA

Genes annotated directly: involved in, IEA (7):
- slc7a5 (solute carrier family 7 member 5)
- si:dkey-202g17.3 (si:dkey-202g17.3)
- slc7a2 (solute carrier family 7 member 2)
- slc7a8a (solute carrier family 7 member 8a)
- slc7a1a (solute carrier family 7 member 1a)
- slc7a8b (solute carrier family 7 member 8b)
- slc3a2a (solute carrier family 3 member 2a)

Genes annotated directly: involved in, IBA (12):
- si:ch211-117c9.5 (si:ch211-117c9.5)
- si:ch211-132b12.2 (si:ch211-132b12.2)
- si:ch211-132b12.3 (si:ch211-132b12.3)
- si:ch211-132b12.6 (si:ch211-132b12.6)
- slc3a1 (solute carrier family 3 member 1)
- slc6a1a (solute carrier family 6 member 1a)
- slc6a2 (solute carrier family 6 member 2)
- slc6a22.1 (solute carrier family 6 member 22, tandem duplicate 1)
- slc6a6a (solute carrier family 6 member 6a)
- slc6a8 (solute carrier family 6 member 8)
- slc7a14a (solute carrier family 7 member 14a)
- zgc:158427 (zgc:158427)

Further genes annotated to more specific terms (50):
- slc38a11 (solute carrier family 38 member 11)
- si:ch211-283g2.1 (si:ch211-283g2.1)
- slc6a14 (solute carrier family 6 member 14)
- si:dkeyp-120h9.1 (si:dkeyp-120h9.1)
- slc1a9 (solute carrier family 1 member 9)
- si:ch73-352p4.8 (si:ch73-352p4.8)
- slc43a1a (solute carrier family 43 member 1a)
- lrrc8ab (leucine rich repeat containing 8 VRAC subunit Ab)
- slc38a8a (solute carrier family 38 member 8a)
- slc6a15 (solute carrier family 6 member 15)
- tmem44 (transmembrane protein 44)
- slc66a1 (solute carrier family 66 member 1)
- ttyh3b (tweety family member 3b)
- slc1a2b (solute carrier family 1 member 2b)
- slc7a10a (solute carrier family 7 member 10a)
- slc1a4 (solute carrier family 1 member 4)
- slc7a9 (solute carrier family 7 member 9)
- mfsd12a (major facilitator superfamily domain containing 12a)
- slc17a7b (solute carrier family 17 member 7b)
- si:zfos-323e3.4 (si:zfos-323e3.4)
- slc15a4 (solute carrier family 15 member 4)
- slc25a22a (solute carrier family 25 member 22a)
- lrrc8da (leucine rich repeat containing 8 VRAC subunit Da)
- slc6a17 (solute carrier family 6 member 17)
- slc17a6a (solute carrier family 17 member 6a)
- slc1a6 (solute carrier family 1 member 6)
- slc25a26 (solute carrier family 25 member 26)
- lrrc8c (leucine rich repeat containing 8 VRAC subunit C)
- slc38a7 (solute carrier family 38 member 7)
- slc6a19a.2 (solute carrier family 6 member 19a, tandem duplicate 2)
- slc25a38a (solute carrier family 25 member 38a)
- slc7a10b (solute carrier family 7 member 10b)
- slc38a9 (solute carrier family 38 member 9)
- slc17a6b (solute carrier family 17 member 6b)
- slc25a22b (solute carrier family 25 member 22b)
- slc7a11 (solute carrier family 7 member 11)
- slc6a1l (solute carrier family 6 member 1, like)
- slc1a8b (solute carrier family 1 member 8b)
- slc1a8a (solute carrier family 1 member 8a)
- slc25a29 (solute carrier family 25 member 29)
- slc38a5a (solute carrier family 38 member 5a)
- slc17a8 (solute carrier family 17 member 8)
- slc16a10 (solute carrier family 16 member 10)
- slc25a38b (solute carrier family 25 member 38b)
- slc7a6 (solute carrier family 7 member 6)
- slc38a6 (solute carrier family 38 member 6)
- slc15a1b (solute carrier family 15 member 1b)
- si:dkey-126h10.1 (si:dkey-126h10.1)
- slc25a15b (solute carrier family 25 member 15b)
- slc38a4 (solute carrier family 38 member 4)
